# nitric oxide-cGMP-mediated signaling

Organism: Macaca mulatta
Source: Gene Ontology annotations
Aspect: biological process
Evidence codes: IBA biological aspect of ancestor; IEA electronic annotation

An intracellular signaling cassette in which the signal is passed on within the cell by nitric oxide (NO) activating soluble guanylyl cyclase (sGC). Includes synthesis of nitric oxide, guanylyl cyclase activity, and downstream effectors that further transmit the signal within the cell following activation by cGMP.

Genes annotated directly (3):
- NOS1 (nitric oxide synthase 1): involved in, IBA
- NOS2 (nitric oxide synthase 2): involved in, IBA
- NOS3 (nitric oxide synthase 3): involved in, IBA

Genes annotated directly: involved in, IEA (5):
- APOE (apolipoprotein E)
- CD36 (CD36 molecule)
- GUCY1A1 (guanylate cyclase 1 soluble subunit alpha 1)
- GUCY1B1 (guanylate cyclase 1 soluble subunit beta 1)
- INS (insulin)

Identifier: GO:0038060
Synonyms: canonical nitric oxide signaling; classical nitric oxide signaling; nitric oxide-cGMP-mediated signal transduction; nitric oxide-cGMP-mediated signaling pathway; nitric oxide-cGMP-mediated signalling pathway; NO-cGMP signaling pathway
Parent terms: is a intracellular signaling cassette
